Gene set: cell adhesion mediated by integrin (GO:0033627)
Species: Danio rerio
Database: FishEnrichr library GO Biological Process GeneRIF Predicted zscore
Set type: genes predicted for the term from their co-expression with genes already linked to it

Genes (98):
- fgfr2 (fibroblast growth factor receptor 2)
- fgf3 (fibroblast growth factor 3)
- net1 (neuroepithelial cell transforming 1)
- dtnba (dystrobrevin, beta a)
- cdh2 (cadherin 2, type 1, N-cadherin (neuronal))
- cemip2 (cell migration inducing hyaluronidase 2)
- ctnna1 (catenin alpha 1)
- ephb4b (eph receptor B4b)
- piezo1 (piezo type mechanosensitive ion channel component 1 (Er blood group))
- yap1 (Yes1 associated transcriptional regulator)
- notch3 (notch receptor 3)
- plxnb2a.1 (plexin b2a, tandem duplicate 1)
- mmp14b (matrix metallopeptidase 14b (membrane-inserted))
- ajuba (ajuba LIM protein)
- erbb2 (erb-b2 receptor tyrosine kinase 2)
- akt2 (AKT serine/threonine kinase 2)
- inppl1a (inositol polyphosphate phosphatase like 1a)
- pdgfrb (platelet-derived growth factor receptor, beta polypeptide)
- hspg2 (heparan sulfate proteoglycan 2)
- col1a1b (collagen, type I, alpha 1b)
- jupa (junction plakoglobin a)
- col18a1a (collagen type XVIII alpha 1 chain a)
- eng (endoglin)
- hapln1a (hyaluronan and proteoglycan link protein 1a)
- boc (BOC cell adhesion associated, oncogene regulated)
- vangl2 (VANGL planar cell polarity protein 2)
- tpm4a (tropomyosin 4a)
- fbn3 (fibrillin 3)
- tgfb3 (transforming growth factor, beta 3)
- prdm5 (PR domain containing 5)
- notch1b (notch receptor 1b)
- fzd7a (frizzled class receptor 7a)
- gata5 (GATA binding protein 5)
- sdc2 (syndecan 2)
- mmp2 (matrix metallopeptidase 2)
- igf2b (insulin like growth factor 2b)
- ybx1 (Y box binding protein 1)
- il6st (interleukin 6 cytokine family signal transduce)
- ppp2r3a (protein phosphatase 2, regulatory subunit B'', alpha)
- msna (moesin a)
- frem1b (Fras1 related extracellular matrix 1b)
- myo1cb (myosin Ic, paralog b)
- spry4 (sprouty homolog 4 (Drosophila))
- cavin1b (caveolae associated protein 1b)
- cdon (cell adhesion associated, oncogene regulated)
- wnt5b (wingless-type MMTV integration site family, member 5b)
- klf6a (KLF transcription factor 6a)
- dusp6 (dual specificity phosphatase 6)
- smad1 (SMAD family member 1)
- fgfr1a (fibroblast growth factor receptor 1a)
- mmp15b (matrix metallopeptidase 15b)
- amotl2a (angiomotin like 2a)
- pard6gb (par-6 family cell polarity regulator gamma b)
- gata6 (GATA binding protein 6)
- trpv4 (transient receptor potential cation channel, subfamily V, member 4)
- grhl1 (grainyhead like transcription factor 1)
- slc16a1b (solute carrier family 16 member 1b)
- creb3l2 (cAMP responsive element binding protein 3 like 2)
- ackr3b (atypical chemokine receptor 3b)
- smo (smoothened, frizzled class receptor)
- jam3b (junctional adhesion molecule 3b)
- ephb4a (eph receptor B4a)
- ism1 (isthmin 1)
- myh10 (myosin, heavy chain 10, non-muscle)
- mmp15a (matrix metallopeptidase 15a)
- sulf1 (sulfatase 1)
- wls (Wnt ligand secretion mediator)
- tfap2c (transcription factor AP-2 gamma (activating enhancer binding protein 2 gamma))
- ehd1b (EH domain containing 1b)
- mical2a (microtubule associated monooxygenase, calponin and LIM domain containing 2a)
- igf2bp1 (insulin like growth factor 2 mRNA binding protein 1)
- foxc1b (forkhead box C1b)
- ccdc80 (coiled-coil domain containing 80)
- mmp14a (matrix metallopeptidase 14a (membrane-inserted))
- rock2a (rho-associated, coiled-coil containing protein kinase 2a)
- cav1 (caveolin 1)
- fermt2 (FERM domain containing kindlin 2)
- myo18ab (myosin XVIIIA b)
- wwtr1 (WW domain containing transcription regulator 1)
- plod1a (procollagen-lysine, 2-oxoglutarate 5-dioxygenase 1a)
- pdgfra (platelet-derived growth factor receptor, alpha polypeptide)
- col12a1a (collagen, type XII, alpha 1a)
- adgra2 (adhesion G protein-coupled receptor A2)
- ltbp3 (latent transforming growth factor beta binding protein 3)
- vclb (vinculin b)
- krt8 (keratin 8)
- tp53bp2a (tumor protein p53 binding protein, 2a)
- fn1b (fibronectin 1b)
- ednraa (endothelin receptor type Aa)
- fn1a (fibronectin 1a)
- gli2a (GLI family zinc finger 2a)
- lamb1a (laminin subunit beta 1a)
- lrp5 (low density lipoprotein receptor-related protein 5)
- cd2ap (CD2 associated protein)
- kdr (kinase insert domain receptor (a type III receptor tyrosine kinase))
- col12a1b (collagen, type XII, alpha 1b)
- hmcn2 (hemicentin 2)
- kdm6ba (lysine demethylase 6Ba)
